Organism: Aspergillus nidulans FGSC A4
Source: Gene Ontology annotations
Aspect: biological process
Evidence codes: IBA biological aspect of ancestor

Genes annotated directly (1):
- ANIA_07711 (ADP-ribose diphosphatase): involved in, IBA

Further genes annotated to more specific terms (193):
aah1, adB, ade1, ade13, adk1, agm1, AN10233, AN4914, AN8861, ANIA_00210, ANIA_00240, ANIA_00252, ANIA_00259, ANIA_00271, ANIA_00285, ANIA_00490, ANIA_00495, ANIA_00591, ANIA_00626, ANIA_00868, ANIA_00919, ANIA_00943, ANIA_01082, ANIA_01202, ANIA_01271,
ANIA_01396, ANIA_01498, ANIA_01523, ANIA_01694, ANIA_01715, ANIA_01745, ANIA_01767, ANIA_01834, ANIA_01888, ANIA_01965, ANIA_02013, ANIA_02180, ANIA_02272, ANIA_02315, ANIA_02334, ANIA_02378, ANIA_02436, ANIA_02440, ANIA_02473, ANIA_02583, ANIA_02638, ANIA_02762, ANIA_02858, ANIA_02875, ANIA_02938,
ANIA_02999, ANIA_03059, ANIA_03169, ANIA_03223, ANIA_03331, ANIA_03431, ANIA_03626, ANIA_03641, ANIA_03708, ANIA_03954, ANIA_03964, ANIA_04255, ANIA_04305, ANIA_04439, ANIA_04464, ANIA_04623, ANIA_04739, ANIA_04830, ANIA_04927, ANIA_05162, ANIA_05348, ANIA_05425, ANIA_05655, ANIA_05855, ANIA_05884,
ANIA_05908, ANIA_05909, ANIA_05939, ANIA_05984, ANIA_05999, ANIA_06037, ANIA_06113, ANIA_06126, ANIA_06188, ANIA_06232, ANIA_06251, ANIA_06287, ANIA_06325, ANIA_06411, ANIA_06432, ANIA_06490, ANIA_06631, ANIA_06708, ANIA_06711, ANIA_06824, ANIA_06993, ANIA_07000, ANIA_07028, ANIA_07115, ANIA_07353,
ANIA_07502, ANIA_07588, ANIA_07666, ANIA_07754, ANIA_08021, ANIA_08022, ANIA_08121, ANIA_08203, ANIA_08204, ANIA_08213, ANIA_08443, ANIA_08551, ANIA_08785, ANIA_08792, ANIA_08837, ANIA_08872, ANIA_08933, ANIA_08935, ANIA_09083, ANIA_09094, ANIA_09116, ANIA_09402, ANIA_09403, ANIA_09443, ANIA_09446,
ANIA_10032, ANIA_10047, ANIA_10096, ANIA_10131, ANIA_10172, ANIA_10188, ANIA_10196, ANIA_10476, ANIA_10544, ANIA_10552, ANIA_10563, ANIA_10626, ANIA_10661, ANIA_10753, ANIA_10837, ANIA_10883, ANIA_11027, ANIA_11033, ANIA_11040, ANIA_11124, ANIA_11238, ANIA_11303, ANIA_11444, ANIA_11499, ANIA_11543,
ANIA_11565, ANID_20004, ANID_20010, ANID_20017, atp4, atp8, atp9, BNA1, bna4, bna5-1, bna5-2, cpa-1, creA, cyaA, enoA, erg12, erg13, erg8, faa4, facA, fmn1, gfa1, gpdA, gsdA, gua1,
gup1, hxkA, isn1, manA, mpg1, mvd1, pdeA, pdx1, pgkA, pkiA, pyrABCN, pyrG, sec53, swoH, tktA, tpiA, ugp1, ura6

GO term: nucleoside phosphate metabolic process
The chemical reactions and pathways involving any phosphorylated nucleoside.
Identifier: GO:0006753
Synonyms: nucleoside phosphate metabolism
Parent terms: is a organophosphate metabolic process; is a nucleobase-containing small molecule metabolic process
Child terms with annotated genes: acyl-CoA metabolic process (23); nucleotide metabolic process (141); nucleoside monophosphate metabolic process (33); nucleoside diphosphate metabolic process (25); purine nucleoside triphosphate metabolic process (48); pyrimidine nucleoside triphosphate metabolic process (7); nucleotide-sugar metabolic process (13); coenzyme A metabolic process (12); nucleoside bisphosphate metabolic process (1); nucleoside phosphate catabolic process (36); nucleoside phosphate biosynthetic process (110)
